# MP_ABNORMAL_INTROMISSION

Organism: Mus musculus
Source: MSigDB 2026.2.Mm, Mammalian Phenotype Ontology

any anomaly in the insertion or period of insertion of the penis into the vagina in copulation

Members (5):
- Adamtsl2 (ADAMTS-like 2)
- Esr1 (estrogen receptor 1 (alpha))
- Grm7 (glutamate receptor, metabotropic 7)
- Cyp19a1 (cytochrome P450, family 19, subfamily a, polypeptide 1)
- Oprm1 (opioid receptor, mu 1)

Exact source: MP:0031628
